Organism: Homo sapiens
Source: Gene Ontology annotations
Aspect: molecular function
Evidence codes: EXP inferred from experiment; IBA biological aspect of ancestor; IDA direct assay; IEA electronic annotation; IMP mutant phenotype; TAS traceable author statement

Genes annotated directly (1):
- KDSR: enables, EXP PMID:15328338; IDA PMID:15364918; IMP PMID:19141869; IMP PMID:28575652; 6 more

GO term: 3-dehydrosphinganine reductase activity
Catalysis of the reaction: NADP+ + sphinganine = 3-dehydrosphinganine + H+ + NADPH.
Identifier: GO:0047560
Parent terms: is a oxidoreductase activity, acting on the CH-OH group of donors, NAD or NADP as acceptor
